Organism: Danio rerio
Source: FishEnrichr library Phenotype GeneRIF
Set type: genes linked to the term through PubMed papers that mention both

Genes (10):
arl13b, bbs4, bmper, cep131, grk3, ppardb, rac1a, rgs2, s1pr2, sox10

Gene set: regulation of GTPase activity
